xylulose
Homo sapiens, DSigDB

Evidence: text mining of abstracts

Genes named with it (6):
- AKR1B1 (aldo-keto reductase family 1 member B): PMID 20873171, 22664197, 21979076, 21903144, 21642010, 21642010
- ATP8A2 (ATPase phospholipid transporting 8A2): PMID 22848123, 22048315, 23543331, 22072612, 22827966, 23584458
- CFB (complement factor B): PMID 20440515, 23186383, 24115627, 24810513, 24550242, 23198988
- DCR (Down syndrome chromosome region): PMID 21477590, 20654618, 23661708, 23988570, 22042873, 22042873
- DECR1 (2,4-dienoyl-CoA reductase 1): PMID 21160204, 21359551, 21477590, 22827966, 24890653, 23506391
- NDUFA5 (NADH:ubiquinone oxidoreductase subunit A5): PMID 22664197, 23432201, 21903144, 24390640, 20219100, 20714780
